microRNA set: inositol-1,3,4,5,6-pentakisphosphate kinase activity (GO:0000827)
Species: Mus musculus
Database: miEAA, GO Annotations indirect mature

microRNAs (1):
- mmu-miR-1264-3p
